Organism: Homo sapiens
Source: TransmiR v3, ChIP-seq

Level 1: binding at a predicted promoter (3):
hsa-mir-6724-3 hsa-mir-3648-2 hsa-mir-10396a

Transcription factor: RBM17 (RNA binding motif protein 17)
